Organism: Homo sapiens
Source: miEAA, miRTarBase mature

microRNAs (1):
hsa-miR-335-5p

microRNA set: CD300C
